iModulon: SigM iModulon
Species: Bacillus subtilis 168
Database: iModulonDB, dataset modulome
Regulator: SigM
Category: Stress Response
Overlap with the known regulon: precision 89%, recall 18%
Method: independent component analysis of an RNA expression compendium
Expression variance explained: 0.46%

Member genes:
- amj (BSU_04230): lipid II flippase [Intracellular trafficking and secretion]
- yebC (BSU_06380): unknown [Cell wall/membrane/envelope biogenesis]
- yfnI (BSU_07260): minor lipoteichoic acid synthetase [Cell wall/membrane/envelope biogenesis]
- yhdK (BSU_09500): anti-[[protein|081DF3EE9FA56209D648C7677188C61CE3AA8E41]] protein [Function unknown]
- yhdL (BSU_09510): anti-[[protein|081DF3EE9FA56209D648C7677188C61CE3AA8E41]] protein [Function unknown]
- sigM (BSU_09520): [SW|RNA polymerase] ECF-type [SW|sigma factor] [[protein|081DF3EE9FA56209D648C7677188C61CE3AA8E41]] [Transcription]
- yjbC (BSU_11490): unknown [Transcription]
- murB (BSU_15230): UDP-N-acetylenolpyruvoylglucosamine reductase [Cell wall/membrane/envelope biogenesis]
- ypbG (BSU_22980): unknown [Function unknown]
- ypuA (BSU_23370): unknown [Function unknown]
- yqjL (BSU_23830): putative hydrolase [Function unknown]
- yrhJ (BSU_27160): NADPH-cytochrome P450 reductase
- fatR (BSU_27170): transcriptional repressor of the [[gene|3DA3FFB295F5513A220CB163994EE0F356C810E6]]-[[gene|4BA5214C441C6671CB7DAA3CACBCA5FC025BE0E6]] operon ([SW|TetR family]) [Transcription]
- yrhH (BSU_27180): unknown
- radC (BSU_28040): probable DNA repair protein [Amino acid transport and metabolism]
- maf (BSU_28050): nucleotide pyrophosphatase [Cell cycle control and cell division]
- cadA (BSU_33490): cadmium transporting ATPase
- yvdR (BSU_34500): subunit of unidentified multidrug transporter [Inorganic ion transport and metabolism]
- sasA (BSU_38480): (p)ppGpp synthetase [Function unknown]
